RIPK1 (receptor interacting serine/threonine kinase 1)
Homo sapiens, KEA3, GTEx.coexp library

Content: genes co-expressed with the kinase across GTEx samples

Co-expressed genes (300):
APRT, XRN2, ZXDC, BNIP2, ELF1, UMPS, MGAT1, APEX2, RELA, TMEM179B, RBM3, SLC61A1, SLC30A6, SPNS1, MED8, ZNF598, ATP7A, LRP10, ATXN3, EML3, FCGRT, EFNA4, RNF135, MCMBP, IL17RE,
KLF6, TIRAP, GON4L, CLDN23, PLP2, LPIN3, SERPINB8, ITPKC, E2F4, PHETA2, EAPP, MAML3, ATXN1L, TUT7, LRIG3, MAPK14, WASF2, BTBD7, DHX38, MAN2B1, TSPO, TDG, SCYL2, ZDHHC12, ADAM15,
PPRC1, AQR, PCF11, PPCS, OR2A7, ZDHHC7, NBEAL2, LINC00852, PIEZO1, QRICH1, TNFRSF1A, TINF2, C6orf47, CTDSP1, INO80D, DDX23, TRIP4, SNHG17, ATF6, PGRMC2, TNFRSF10A, AMMECR1L, ZNF655, LY6G5B, PARP4,
ARHGEF5, KIAA0040, SUMF1, TRADD, RAB35, SHLD2, PRKAA1, KLF3, SNIP1, LMNA, XRN1, ZDHHC5, CORO1B, ETV6, EIF1AD, B4GALT4, TRIM26, TMEM43, UTP3, VANGL1, EPHB4, TMEM127, ERCC5, CLIC1, SH3BP2,
HGSNAT, WDR81, SLC67A2, SMARCD2, FAM32A, RREB1, MVP, ATP11B, PCYT1A, FBXL12, PGGT1B, PBDC1, EIF6, MACROH2A1, GTF3C2, ZNF700, EGFR, TMEM87A, FAM91A1, ALG12, WDR26, HNRNPF, TMBIM1, TMEM168, ZNF845,
CTDSP2, GRN, DPP9-AS1, CLP1, NDST2, DERA, ELF4, SLC30A7, SNTB2, TRAF3IP2, RRAGC, LRRC57, SLC25A43, CNOT12, PPP1R15B, AKAP8, MAFB, RIPK3, NOM1, AAR2, MYCBP, MAP3K2, PPP4R3A, TEN1, IQGAP1,
ZBTB7B, PRKD2, IRAK4, QTRT2, SEMA3F-AS1, MYC, ZNF282, SLC39A1, FZD6, PTPRF, SLC10A3, PIGG, THOC6, STK38, PSMD9, ZNF800, TRMO, ATP6V0A2, NADK, INTS5, DHX8, SLC50A1, SP1, TENT2, DBR1,
LTO1, TRAF7, TAF8, GRWD1, NSMAF, C14orf93, NAPRT, TNIP2, RNPEPL1, LINS1, PMM2, INO80, TMEM115, CMTM6, POLG, CASP2, ZSCAN25, NOTCH1, BRMS1, LSM8, LGALS3, NFKBIZ, LPCAT3, PTBP1, TMEM87B,
UTP15, SF3B4, MAML1, ALDH16A1, CTNND1, CLN3, AP5Z1, MIR22HG, ACOX1, HECTD3, RPS6KB2, TRIM4, GNAI3, TP53, N4BP1, MBD2, NAGLU, ZNF468, ZNF587B, VAMP8, ADAT3, ARFIP1, NFE2L3, ZNF600, MFSD1,
KHNYN, SUSD6, EIF4A1, SRSF4, PKN2, WDR55, ZNF3, SQOR, SCYL3, OS9, STAT6, DCLRE1C, STARD5, CCDC71, GTF2B, CARD6, TGFBRAP1, IKBKB, ERMAP, EPRS1, FURIN, CLINT1, CASP6, LTBR, PIGC,
APH1A, LTV1, SLC25A24, CASP4, ZNF317, RAB3D, H6PD, IL13RA1, PYM1, PSMD5, FBXW2, HEBP2, ERICH1, POGLUT1, STAT3, ETF1, RUFY1, MCL1, LSG1, ITPRIPL2, DNMBP, TEPSIN, ZNF384, VMAC, CD44,
TSPAN14, ZNF440, SCAMP2, ABT1, YTHDF2, RNPEP, PIGL, EDEM2, TM9SF1, NSMCE4A, MTA2, SLC35A2, ANKHD1, DTX3L, DHX15, DNAJB12, DNAJC17, ZZEF1, SLC35F6, HPS6, MCM9, STK24, TEP1, PGLS, MAP3K6
